Organism: Mus musculus
Source: Mouse Genome Informatics, Mammalian Phenotype annotations of single-gene genotypes

Genes whose perturbation gives this phenotype (7):
- Adm (adrenomedullin): Adm<tm1Kmca>/Adm<tm1Kmca> PMID:23635772
- Comt (catechol-O-methyltransferase): Comt<tm1Kara>/Comt<tm1Kara> PMID:18469803
- Ifng (interferon gamma): Ifng<tm1Ts>/Ifng<tm1Ts> PMID:10411532
- Ifngr1 (interferon gamma receptor 1): Ifngr1<tm1Agt>/Ifngr1<tm1Agt> PMID:10411532
- Itgb7 (integrin beta 7): Itgb7<tm1Cgn>/Itgb7<tm1Cgn> PMID:9421796
- Lif (leukemia inhibitory factor): Lif<tm1Cgre>/Lif<tm1Cgre> PMID:15576827
- Prl7d1 (prolactin family 7, subfamily d, member 1): Prl7d1<em1Liga>/Prl7d1<em1Liga> PMID:31012985

Phenotype: increased uterine NK cell number
increased cell number of a natural killer cell subset that is found in the decidual of the uterus, is CD56-high, Galectin-1-positive and CD16-negative, and is the most abundant immune cell type in the decidual during the first trimester of pregnancy
Identifier: MP:0009394
Synonyms: increased decidual natural killer cell number; increased decidual NK cell number; increased dNK cell number; increased GMG cell number; increased granulated metrial gland cell number; increased uNK cell number
Parent terms: is a increased NK cell number; is a abnormal uterine NK cell morphology
